microRNA set: Camk2b
Species: Mus musculus
Database: miEAA, miRTarBase mature

microRNAs (2):
mmu-miR-136-5p, mmu-miR-122-5p
